GO term: cytoskeleton
Species: Bos taurus
Database: Gene Ontology annotations
Description: A cellular structure that forms the internal framework of eukaryotic and prokaryotic cells. The cytoskeleton includes intermediate filaments, microfilaments, microtubules, the microtrabecular lattice, and other structures characterized by a polymeric filamentous nature and long-range order within the cell. The various elements of the cytoskeleton not only serve in the maintenance of cellular shape but also have roles in other cellular functions, including cellular movement, cell division, endocytosis, and movement of organelles.
Identifier: GO:0005856
Parent terms: is a intracellular membraneless organelle
Child terms with annotated genes: axoneme (167); septin ring (12); spectrin-associated cytoskeleton (5); actin cytoskeleton (413); microtubule cytoskeleton (956); cortical cytoskeleton (57); septin cytoskeleton (14); perinuclear theca (13); ciliary rootlet (7); intermediate filament cytoskeleton (125); microtubule bundle (3); polymeric cytoskeletal fiber (439); presynaptic cytoskeleton (3); postsynaptic cytoskeleton (8)
Aspect: cellular component
Further genes annotated only to more specific terms: 1123
Evidence codes: IBA biological aspect of ancestor; IDA direct assay; IEA electronic annotation; ISS sequence or structural similarity

Genes annotated directly (8):
- ACTG1 (actin gamma 1): located in, IEA; ISS
- AMBRA1 (autophagy and beclin 1 regulator 1): is active in, IEA | located in, IEA
- CCIN (calicin): located in, IDA PMID:7641791; IEA
- DYRK1A (dual specificity tyrosine phosphorylation regulated kinase 1A): colocalizes with, IEA
- ITGB1BP1 (integrin subunit beta 1 binding protein 1): is active in, IBA | located in, ISS; IEA
- JUP (junction plakoglobin): located in, IDA PMID:3530498; IEA
- RIPOR2 (RHO family interacting cell polarization regulator 2): located in, IEA; ISS
- SEPTIN14 (septin 14): located in, IEA; ISS

Genes annotated directly: located in, IEA (537):
A0A3Q1LQQ1, A0A3Q1LTD7, A0A3Q1M5U4, A0A3Q1MNZ5, A0AAA9RTL1, A0AAA9SGY4, A0ABI0NK72, A0ABI0NMT7, A0ABI0P1R2, A0ABI0P1U5, ABI1, ABI2, ABL1, ABL2, ABRA, ABRAXAS2, ACTA1, ACTA2, ACTBL2, ACTC1, ACTE1, ACTG2, ACTL10, ACTL7A, ACTL7B,
ACTN1, ACTR10, ACTR1B, ACTR2, ACTR3, ACTR3B, ACTRT1, ACTRT2, ACTRT3, ADCY10, ADD1, AIF1, AIF1L, AJUBA, ALOX15B, AMPH, ANK1, ANK2, ANK3, ANKRA2, APC2, APPBP2, ARAP3, ARHGAP21, ARHGAP24,
ARHGAP26, ARHGAP39, ARHGEF2, ARL6IP5, ARPC1A, ARPC1B, ARPC2, ARPC3, ARPC4, ARPC5, ARPC5L, ATAT1, AVIL, BAIAP2, BAIAP2L1, BBLN, BBS5, BCAS3, BFSP1, CABP1, CALCOCO2, CALD1, CAMK2B, CAMKV, CAMSAP1,
CAMSAP2, CAMSAP3, CAPZA1, CAPZB, CASS4, CATIP, CCDC181, CCDC38, CCDC42, CCSAP, CD2AP, CDC42SE1, CDC42SE2, CENPE, CEP295, CFAP100, CFAP144, CFAP276, CFAP53, CFAP73, CFL1, CFL2, CHP1, CIB1, CKAP2,
CKAP2L, CLASP1, CLASP2, CLIC5, CLIP1, CLIP2, CNN1, CORO1A, COTL1, CSRP3, CSTPP1, CTNNA1, CTNNA3, CTNNAL1, CTNNB1, CTTN, CYLD, DAAM1, DAAM2, DAG1, DBNL, DCLK2, DCTN2, DCTN6, DES,
DGKG, DGKQ, DIAPH1, DIAPH2, DIAPH3, DMTN, DNAH5, DNAI1, DNAJC24, DNAJC7, DNM2, DNMBP, DPYSL2, DRC4, DRC9, DSP, DST, DYNC1H1, DYNC1I1, DYNC1I2, DYNC1LI1, DYNC1LI2, DYNC2H1, DYNLL1, DYNLRB1,
DYNLRB2, DYNLT3, E1BHJ0, ELMOD3, EML1, EML2, EML5, EML6, ENAH, EPB41, EPB41L1, EPB41L2, EPB41L3, EPB41L4A, EPB42, EPPK1, ERMN, ESPN, EVPL, EZR, F1N1C2, F1N4G9, FAM161A, FAM161B, FER,
FGD1, FGD2, FGD3, FGD4, FGD5, FGD6, FHDC1, FHOD1, FHOD3, FKBP4, FLNB, FLNC, FMN1, FMNL1, FMNL3, FNBP1, FNBP1L, FRMD4A, FRMD4B, FSCN2, FSCN3, FUZ, GABARAP, GABARAPL1, GAPDH,
GAS2, GAS2L3, GPER1, GPHN, GRID2IP, GSN, GTSE1, HOOK1, HOOK2, HOOK3, HSPA1A, IFT20, IFT43, INF2, INVS, IVNS1ABP, JAKMIP1, KALRN, KATNAL1, KATNAL2, KATNB1, KATNBL1, KAZN, KCNAB2, KIAA1217,
KIF12, KIF13A, KIF13B, KIF17, KIF18A, KIF18B, KIF19, KIF1A, KIF1B, KIF1C, KIF21A, KIF21B, KIF22, KIF25, KIF26A, KIF26B, KIF27, KIF2C, KIF3A, KIF3B, KIF3C, KIF4A, KIF5A, KIF5B, KIF5C,
KIF6, KIF7, KIFBP, KIFC2, KITLG, KLC1, KLC2, KLC3, KLC4, KLHL1, KLHL2, KLHL27, KLHL3, KLHL4, KLHL5, KRIT1, KRT71, KRT77, KRT8, KY, LASP1, LIMK1, LLGL1, LOC100295712, LOC101902787,
LOC101904481, LOC101906472, LOC104970173, LOC112443216, LOC132342139, LOC132343240, LOC533307, LOC614741, LOC782966, LOC784488, LPXN, LRPPRC, LRRK2, MACF1, MAEA, MAK, MAP10, MAP1LC3A, MAP1LC3B, MAP1S, MAP2, MAP2K6, MAP4, MAP6, MAP6D1,
MAP7, MAP7D1, MAP7D2, MAP7D3, MAPK3, MAPRE1, MAPRE2, MAPRE3, MAPT, MARCKS, MARCKSL1, MARK1, MARK2, MEFV, MICAL1, MICAL3, MICALL2, MID1, MID2, MPRIP, MSN, MSRB1, MVB12A, MVP, MYCBP2,
MYH9, MYL12A, MYL2, MYO10, MYO18A, MYO3A, MYO3B, MYO7A, MYO7B, MYOT, NAV1, NAV2, NAV3, NEFH, NEFL, NEFM, NEXN, NF2, NOS1, NOS3, NOSTRIN, NPHP4, NR1I3, NUDC, ODF1,
OSBPL10, P4HB, PAFAH1B1, PALLD, PARD3, PARVA, PARVB, PARVG, PBXIP1, PDLIM1, PDLIM2, PDLIM7, PDXP, PEAK1, PFN1, PFN2, PFN3, PICK1, PKN2, PLEC, PLEK2, PLEKHH1, PLEKHH2, PLEKHH3, PPL,
PPP1R9A, PPP1R9B, PPP2R2B, PRKCE, PRPH, PSTPIP1, PTPN13, PTPN14, PTPN21, PTPN3, PTPN4, PXN, RAI14, RAPH1, RAPSN, RASSF3, RASSF5, RDX, RFLNA, RFLNB, RHOA, RHOF, RIGI, RMDN1, RND1,
RNF128, S100A12, S100A8, S100A9, SCIN, SEPTIN1, SEPTIN10, SEPTIN11, SEPTIN12, SEPTIN2, SEPTIN3, SEPTIN4, SEPTIN5, SEPTIN7, SEPTIN8, SEPTIN9, SGCA, SGCB, SGCD, SGCE, SGCG, SGCZ, SH3KBP1, SHROOM2, SHROOM3,
SHROOM4, SHTN1, SLAIN2, SLC30A9, SNTA1, SNTB1, SNTB2, SNTG1, SNTG2, SORBS3, SPAST, SPECC1L, SPEF1, SPIRE1, SPIRE2, SPMIP6, SPTA1, SPTAN1, SPTB, SPTBN1, SPTBN2, SPTBN4, SRC, SRCIN1, SSH1,
SSH2, SSH3, STIM1, STK36, STMN1, STOML2, SVBP, SVIL, SYMPK, SYN1, SYNE1, SYNE2, SYNJ2, SYNPO2L, TACC1, TACC2, TAOK2, TBC1D21, TBCA, TBCB, TBCE, TBCEL, TCP11L2, TEC, TEK,
TENM1, TGFB1I1, TLN1, TLN2, TMSB10, TMSB4, TNIK, TNS1, TNS4, TOGARAM1, TPM1, TPM2, TPM3, TPPP, TPPP3, TRADD, TRAF4, TRIB2, TRIM36, TRIM46, TRIM54, TRIM67, TRIM9, TRIOBP, TSGA10IP,
TTLL1, TTLL9, TUBA1A, TUBA1B, TUBA1C, TUBA1D, TUBA3E, TUBA4A, TUBA8, TUBAL3, TUBB, TUBB1, TUBB2B, TUBB3, TUBB4A, TUBB4B, TUBB6, TUBE1, TWF1, TWF2, UACA, UBXN11, USH1C, UTRN, UXT,
VASP, VCL, VIL1, VIM, WAS, WASF1, WASF2, WASF3, WASL, WDR1, WDR90, ZYX

Genes annotated directly: is active in, IBA (38):
- KRT25 (keratin 25)
- CCDC110 (coiled-coil domain containing 110)
- KRT35 (keratin 35)
- KRT17 (keratin 17)
- STPG3 (sperm-tail PG-rich repeat containing 3)
- RHOBTB1 (Rho related BTB domain containing 1)
- RAC1 (Rac family small GTPase 1)
- KRT26 (keratin 26)
- CIMAP1C (ciliary microtubule associated protein 1C)
- KRT42 (keratin 42)
- KRT13 (keratin 13)
- KRT28 (keratin 28)
- CDC42EP4 (CDC42 effector protein 4)
- KRT24 (keratin 24)
- KRT40 (keratin 40)
- KRT9 (keratin 9)
- KRT18 (keratin 18)
- KRT12 (keratin 12)
- KRT39 (keratin 39)
- RAC2 (Rac family small GTPase 2)
- ROCK2 (Rho associated coiled-coil containing protein kinase 2)
- DYRK2 (dual specificity tyrosine phosphorylation regulated kinase 2)
- KRT20 (keratin 20)
- KRT37 (keratin 37)
- CCDC146 (coiled-coil domain containing 146)
- CDC42EP5 (CDC42 effector protein 5)
- PREPL (prolyl endopeptidase like)
- CIMAP1A (ciliary microtubule associated protein 1A)
- RHOBTB2 (Rho-related BTB domain containing 2)
- CDC42BPB (CDC42 binding protein kinase beta)
- KRT10 (keratin 10)
- CDC42BPG (CDC42 binding protein kinase gamma)
- KRT36 (keratin 36)
- CIMAP1D (CIMAP1 family member D)
- SAXO1 (stabilizer of axonemal microtubules 1)
- KRT23 (keratin 23)
- KRT19 (keratin 19)
- KRT27 (keratin 27)

Genes annotated directly: is active in, IBA | located in, IEA (13):
TMOD2, BFSP2, ADD2, TMOD3, SPRY2, TMOD1, TMOD4, LRRC10, CDC42EP1, CDC42EP2, ADD3, KRT14, ROCK1

Genes annotated directly: located in, ISS; IEA (8):
ACTB, DYNLL2, NOD2, PDLIM4, PKP4, RIPK2, TRIP6, ZC3H12A
